Foxl2 (forkhead box L2) (part 1 of 3)
Mus musculus, TFLink, small- and large-scale evidence

Targets (7910):
Tnpo3, Hadha, Kat6a, Alg8, Gstcd, Naa30, Msl1, Hrh1, Ywhaq, Mrpl42, Recql, Aph1c, Fbxw7, Pgm3, Gm11627, AU040320, Spta1, Med13, Iqcg, Whrn, 2410002F23Rik, Senp6, Txnl4a, Cfap57, Rce1,
Gdi2, Nufip2, Gab1, Bok, Rdh10, Washc5, Ifnar1, Trim27, Tars2, Runx3, Deup1, Optn, Wdr12, Dtx3, Zfp426, Urm1, Dcxr, Dnajc1, Casp3, Prpf4, Traf3, Ramac, Cmtr2, Brd3, Hmga1,
Tex264, Ube2e1, Hgf, Zfp827, Med25, Ddx43, Mid2, Cnih4, Krcc1, Slc4a4, Luc7l2, Slc4a8, Zfhx4, Ccdc91, Krit1, Lgr4, Pdp2, Sulf2, Lmna, Smarce1, Taf6, Cryz, Ppfibp1, Herc3, Dot1l,
Mlh3, Hif1an, Mgll, Bnip2, Sac3d1, Fgf13, Lonrf2, F3, Chek1, Kifc1, Msl3l2, Ncoa7, Camkmt, Slc7a5, Gm26620, Uchl1, Zfp286, Setd1b, Ecpas, Cenpm, Endov, Psmd3, Tmem216, Tceanc, Irag2,
Uxt, Nup85, Slc38a6, Zdhhc24, Smim29, Pdf, Zmiz1, Haus4, Casp2, Orc6, Pla2g10, Rabl2, Gm614, Ubl4a, Gulo, Trrap, Akap10, Chd1, Vps13a, Peli1, Stmn1, Brca2, Blnk, Tbx3, Ddah1,
Oser1, Ugdh, Psme3ip1, Stk16, Jade1, Creb3l2, Sik2, Bcat1, Limch1, Sephs1, Rsl1, Ripk2, Rpl27a, Slc22a5, Tbk1, Mrpl48, Bod1l, Vps26b, Ube2e2, Pnpla7, Dcp2, Pcm1, Rabl6, Ywhag, Slc6a9,
Ube2e3, Ndufv1, Lrig3, Cox7b, Cul1, Bcorl1, Setd7, Mapk1, Adam5, Thap4, Clk4, Igsf8, Opa1, Bdnf, Usp54, Coa8, Nipa2, Polr1f, Smpd1, Ctsa, C9, Lars2, Cfap298, Plpp1, Pnpla2,
Foxo1, Khdc3, Chadl, Tsc22d4, Zdhhc2, Matn3, Cacna1h, Pnrc1, Ca7, Pld6, Rbm12b1, Neurl4, Nckap5, Insrr, Pals2, Fermt2, Amigo1, Tsc2, C1ra, Siae, Gm9955, Ube2h, Toe1, Ube3a, Suclg1,
Tmem50a, Ptk2, Man2b2, Pank4, Atp5f1a, Zbtb8b, Isy1, Tmbim1, Scn8a, Wipi2, Dbf4, Ero1b, Arl5a, Trim17, Phf12, Gins2, Afg3l2, Ltn1, Tmtc3, Inpp5e, Nol7, Mpped2, Tom1l2, Anapc1, Cript,
Guk1, Sec23b, Rpl13a, Vps25, Rnh1, Lrrc27, Nupr1, Cyb5r4, B3galt6, Igflr1, Msi1, Adsl, Ppm1g, AY074887, Wdr81, Zfp532, Ndufc1, Tbca, Wdr3, Ints6l, Pigx, Pole4, Irf1, Tnip2, Slc16a3,
Golga1, Acacb, Trappc13, Acot3, Serpini1, 1700056E22Rik, Mecr, Ufl1, Npas1, Habp4, Lman1, Mmp19, Ccnc, Crtc1, Ube2d3, Pfn1, Amz2, Uhrf2, Mitd1, Eif4b, Smad6, Rars1, Hs3st5, Acvr2a, Fancf,
Secisbp2l, Hspa5, Psmb2, Lrrc51, Zpbp2, 6030452D12Rik, Wnt6, Gm42674, Mnat1, Dynll2, Trmt1, Smg8, Alg9, Gpd1l, Pgam5, Mrm1, Reep2, Rsrc1, Gpatch2, Mrps12, Lpcat4, Stpg1, Smpx, Dctd, Xrcc5,
Flywch2, Igkv4-55, Atxn3, Emc6, Sirt7, Atp6v0b, Uckl1, Osgin2, Bora, Cfap251, 1810062G17Rik, Gpr75, Map1lc3b, Chmp1b2, Glis2, Spo11, Nelfa, Pten, Capza2, Rcc1l, Csgalnact1, Pdlim5, Zim1, Slc25a17, Ppfia3,
Dync1i2, Hydin, Mob3b, Poldip2, Anapc7, Mtdh, Rpgrip1l, B230217C12Rik, Grem2, Dlgap2, Pcdh7, Hdhd5, Fbln2, Radil, Eepd1, Fancd2, Dhx15, Nell1, C730034F03Rik, Zwilch, Eps15, Zmat1, Tmem237, Rmnd5a, Zswim6,
Fam20c, Rps28, Wrap53, Ptprk, Fam221a, Dsc2, Gm20390, Sulf1, Sec23ip, Pak6, Atf7, Serpinb1a, Tuba1b, Timm9, Tlnrd1, Rfc3, Mthfd1l, Zscan22, Aox1, Arf2, Ccz1, Hnrnpdl, Rnf111, Ccnt1, Cyld,
Saysd1, Proser2, Sf3b3, Ppp1r18, Spats2l, Naa16, Cacybp, Usp37, Lrrc8d, Nphs2, Rap1b, Adgrl1, Vrk1, E4f1, Itch, Nr2c2ap, Elavl4, Otud5, Nudt16, Crebl2, Ubap1, Paxip1, St6galnac3, Msh4, Bnc1,
Cmc1, Ippk, Nubpl, Tsc22d1, Rps19, E2f8, Rabgap1, Mylk3, Mrtfb, Cpeb2, Zfp850, Rusc2, Kat6b, Grb14, Edil3, Cplane1, Ctdspl, Phactr1, Dnaja3, Myof, Slmap, Kif20b, Mrpl34, Fgl2, Cdk5rap1,
Nectin3, Gm28043, Cyp39a1, Tufm, Thumpd1, Zfp518a, Zbtb33, Akt2, Slit2, Wdr48, Mcm8, Slc2a9, Vmn1r39, Evi5l, Agfg2, Nexn, Prdm5, Kcnu1, Mterf4, Oxld1, Kpnb1, Ncdn, Zfp386, Zfp568, Ropn1l,
Fbxo11, Asic5, Ubfd1, Alkbh3, Lcorl, Zfp322a, Lims1, Atp5if1, Hsp90b1, Nf1, Dnajb12, Arfgef1, Adad1, Rab11a, Fgfr2, Me1, St3gal2, Taco1, Cthrc1, Ing4, Hmx1, Maml1, Pcdha2, Slc25a11, Exosc8,
Ip6k1, Ephb2, Trpm7, Tppp, Rnpc3, D16Ertd472e, Coxfa4, Anks1, Hcfc1, Spata6, Sclt1, Gm43552, Eif3d, Mapk3, Cul5, Cdc42bpb, Tlcd1, Cenpp, Ndufaf4, Pex7, Ubl3, Abi1, Pwwp2a, Hspe1, Arhgap35,
Pla2g4f, Sdc3, Ints1, Mamdc4, Ric1, L3mbtl2, Ssc4d, Ppp5c, Pdgfd, Rasgrf2, Pi4kb, Mutyh, Ubxn10, Sirt5, Ak8, Gfod1, Pak4, Ank, Msi2, Lrrc8e, Ccdc28b, Tbcel, Selenov, Fbh1, Mark2,
Dpcd, Atp5pf, Hoga1, Alkbh5, Cul3, Zfp551, Manea, R3hdm1, Myb, 2010109A12Rik, Marchf8, Ypel2, Socs1, Serf1, Ptp4a2, Tmem132e, Ptprz1, Dusp16, Mtco2, Cep95, Galnt14, Rcan3, Gm12258, Fgfr1op2, Zkscan14,
Copa, Cadm1, Slc45a3, Mrpl18, Aldh7a1, Man1a2, Stard6, Atxn2, Prkcg, Zbtb18, Mef2d, Snx13, Tmx1, Vps33a, Fbxw25, Nr3c2, Zfyve27, Atg12, Dapk3, Pdap1, Esf1, Acad11, Adck5, Kif6, Sart3,
Mis18a, Ddx18, Itpkc, Plekhg5, Vsig2, Mrpl15, Chkb, Tenm4, Tafa2, Ube2g2, Khsrp, Large1, Chic2, Il6st, Pxk, Kcnq1, Tnfrsf8, Slc66a3, Cdh3, Lef1, Gpalpp1, Man2c1, Pde8a, Swi5, Ubr4,
Nifk, Gstm6, Ehd1, Myadm, Abcd2, E2f5, Arrb1, Fbxl13, Kif18a, Map4, Nrf1, Atp5pd, Dcbld2, Phf7, Gpr84, Sgta, Taf5l, Dnajb2, Plat, Ptch2, Haghl, Myh13, Btc, Slc44a3, Galt,
Mreg, Sugp2, Ring1, Pfdn6, Spag6, Wnt5b, Appl2, Fam110b, Mcph1, Hip1r, Xxylt1, Cdk4, Gask1b, Slc38a10, Fnbp1l, Islr2, Pjvk, Fam221b, Haus6, Isg20, Meis1, Agap1, Gm5113, Gabarapl1, Cdh2,
Plin3, Cbx7, Rilp, Iba57, Tmsb10, Ggps1, Zpld1, Harbi1, Zbtb40, Slco3a1, Mkx, Rnf216, Zfp1006, Tomm20l, Rbm45, Pip4p1, 8030474K03Rik, Pmf1, Tet2, Ccdc40, Ptprm, Ythdc1, Saal1, Tmem120a, Pdpk1,
Pes1, Pxmp4, Rab8b, Maf1, Dnaaf4, Bend5, Zfas1, Rnf141, Sema5b, Cpsf3, Slc2a8, Uggt2, Ctc1, Igkv1-35, Serinc1, Irx5, Cd200r3, Hectd3, Sgce, Katnip, Psmb9, Bivm, Adgrb2, Fem1a, Prr14l,
Eng, Nudt6, Tsen15, Klf13, Chsy1, Ints12, Dennd6b, Ckap4, Slc3a2, Ank3, Pigp, Tpr, Pot1a, Pigt, Sdhaf2, Prps1, Mbtps2, Ssr1, Mllt10, Apba1, Pyroxd1, Piga, Uvrag, Dlc1, Zfp397,
Amhr2, Ninj1, Rnf181, Pam, Ier2, Taf12, Snapc5, Wdr45b, Api5, Psip1, Prkd2, Macrod2, Prrc2a, Rnf135, Hhip, Slc16a6, Zfp61, Sh2d3c, Snx17, Dhx33, Gfod2, Atg9a, Srpk1, Arfgap2, Lipi,
Acsl4, Amd1, Romo1, Bola2, Mfap1a, Plrg1, Zfp664, Trafd1, Sec31a, Npb, Tril, Trpc4ap, Dixdc1, Ifi211, Park7, Reps2, Slc72a1, Zfp142, Ctsh, Clock, Wdr7, Tefm, Btg3, Riox2, Zbtb48,
Ccdc172, Pbx1, Kcnma1, Rps23, Cpeb3, Cst13, Prss35, Ubqln4, Phf23, Glrx2, Chd8, Net1, B3gat1, Sun1, Gfpt1, Sap30, Stox1, Rpap3, Lyrm7, Them7, Kif9, Map4k4, Slc25a1, Zbtb26, Cnot11,
Ormdl1, Nelfb, Stard13, Dync2h1, H2-T23, Gtf3c4, Cytip, Ap1b1, Bag4, Scfd2, Cfh, Lgalsl, Trim2, Mif4gd, Tmem198b, Nck1, Cpsf6, Spry1, Cab39, Shisa9, Nol9, Frmd8, Miga1, Trpm6, Pogz,
Sgcd, Akip1, Plxnc1, Hmg20b, Coq8b, Frs3, Galnt11, Adrm1, Slc35b2, Slc7a10, Uchl5, Tob2, Fcgr2b, Ttc9c, Btg2, Rnf146, Sema4a, Armc1, Aida, Metap1d, Champ1, Plekhj1, Uvssa, Rpl10a, Mrtfa,
Cebpb, Ap1g2, Ppp1r21, Acsl3, Sptlc1, Cyrib, Macir, Hmgxb3, Sfxn5, Arl14ep, Marf1, Ipmk, Tmem144, Slc38a9, Reln, Rasa2, Dtymk, Rnd1, Lmf2, Hip1, Herpud2, Rpusd2, Med15, Derpc, Drosha,
Ddx24, Pacsin3, Ddx20, Mrpl21, Hp1bp3, Caml, Pmpca, Safb2, Tmprss6, Atad3a, Rpl7l1, Gopc, Nat9, Zfp706, Nup58, Fut8, Nsun2, Morn4, Hcn4, Adamts9, Dnajb9, Nr2f6, Id3, Trappc8, Luc7l,
Cept1, Sap30bp, Clpp, Mcee, Snx15, St3gal5, Etaa1, Fam171a1, Nudt17, Adamtsl4, Cbfa2t3, Cstdc2, Pnliprp1, Txnip, Ip6k2, Lypd6, Gprc5c, Anks3, Pdlim4, Tmeff2, Slc9a7, Atp5f1c, Kctd1, Pkn2, Mdga2,
Ogt, Cacul1, Triqk, Hyal3, Rps6kb2, Skic8, Stil, Mideas, Cxcl10, Rapsn, Zfp800, Nav1, St13, Gdf6, Ralgapa2, Adipor1, Zfp677, 2610318N02Rik, Ppil3, Pik3ap1, Lhx4, Mrpl55, Nucks1, Slc6a21, Pbx2,
Fbxw5, Cdk5r1, Dmrt2, Mtnap1, Specc1, Insm1, Anapc4, Prr7, Sec24c, Cdyl, Zp3r, H2ac7, Nme5, Ccdc66, Pex5, Fam32a, Ssrp1, Trf, Ptprq, Tmem14a, Aftph, Smim10l2a, Mtif3, Tubgcp4, Ints10,
Rbm47, Retsat, Apex1, Spast, Mat2b, Ikbip, Ankrd13c, Parp2, Gsk3a, Tlr7, Rhd, Pcyox1l, Cobl, Lhfpl5, Ash2l, Triobp, Tusc1, Hmgb1, Hypk, Gm20661, Kctd5, Chtop, Capn2, Rsbn1l, Tanc2,
Tcof1, Nalf1, Ptov1, Slc5a6, Nrg1, Plpp6, Resf1, Aldh16a1, Cry2, Pet100, Taf4, Nif3l1, Hivep3, Zfp523, Ccr4, Mcts1, Fbxw9, Fgd1, Amdhd2, Ctnnal1, Kdm3a, Meiosin, Nol4, Pank1, Ift56,
Rtl9, Tcf3, Spg7, Rnf217, Idh3b, Ndufaf2, Ankrd34b, Ckap5, Rnf14, Stard3nl, Sfswap, Las1l, Gucy1a2, Tmprss12, Cers6, Cul9, Gas2, Runx1t1, Tmem42, Or8u8, Cxxc1, Ttf2, Gbp9, Emg1, Epha4,
Vta1, Zfp963, Actr3, Mcm4, Cenpk, Hikeshi, Akirin1, Bcas2, Rpain, Cast, Cacnb2, A830005F24Rik, Ctxnd2, Pnck, Mapk4, Lonp1, Slc25a53, H2bc9, Ankrd17, Ddx25, Tmem184b, Lztfl1, Cep78, Psmf1, Zfp791,
Rasal2, Mettl17, Slc16a4, Fbxo27, Fam171b, Sox9, Tmem43, Asnsd1, Lhx2, Jazf1, Ddit3, Mef2c, Ccl25, Sox4, Dab2ip, Mdn1, Rasl2-9, Hexd, Fnip2, Senp2, Tifa, Ola1, Tgfbr2, Magoh, Dip2c,
Pdik1l, Gpr27, Lrp12, Slf1, H2ac8, Wars1, Ccr5, Epb41, Myo1e, Gfap, Cdk6, Ino80d, Qki, Sdha, Tmem33, Mical3, Polr2m, Nck2, Rpl21, Sema5a, Mrpl33, Lgals3, Litaf, Abhd13, Zfp622,
Rab5a, Hadh, Armc10, Carinh, Pdzd7, Jade3, 2310057M21Rik, Mrpl30, Tomm40l, Cox18, Plxdc2, N4bp2l2, Acadsb, Rtn2, Apobec2, Tirap, Kcng2, Dnal1, Surf2, Rhbdd1, Zic4, Scg5, Arfgap1, Msl3, Mtcl1,
Eva1b, Zfp128, Pabpc1, Zfp707, Tmem242, Trim39, Vangl1, Cyp1b1, Nhp2, Gpn1, Tmem192, Mier2, Alyref, Snx29, 9430015G10Rik, Cttnbp2, Atp5mc1, Paip2, Marchf2, Tbp, Rfx2, Cox7c, Syt7, Prepl, Itgb3bp,
Zfp830, Pik3c2g, Afg1l, Polr3d, Pvalb, Brix1, Vps9d1, Pttg1ip, Myl6, Vps13b, Afdn, Irx2, Rplp1, Sumo3, Mdm4, Elp2, Efnb3, Pmaip1, Btbd18, Cox16, Slc25a43, Srgap2, Ubxn2b, Actr6, Hacl1,
Ssbp1, Ammecr1l, Idi1, Limd2, Laptm5, Kpna2, Lmo4, H2ac22, Parp9, Sptbn4, Shpk, Klhl20, Prkd3, Zfp146, Gm5447, Ppp1r3e, Sec23a, Xntrpc, Src, Homez, Slc13a4, Ercc3, Sgsm2, Lhx6, Spart,
Zfp459, Ankhd1, Mrpl58, Ngly1, Sumf1, Tcp11l2, Nr1h2, Fbl, Cyb5b, Mrpl50, Limk2, Kif11, Pdcd4, Smarcad1, Rpf2, Ext1, Or13c7b, Ntng1, Smyd2, Tor3a, Ptk2b, Slc25a51, Dcph1, Grap, Stip1,
Yjefn3, Sema4c, Supt3, C1galt1c1, Bbs9, Timm21, Yaf2, Actr1a, Rbms2, Ivd, Plcl1, Ap1ar, Kcnd2, Or1j4, Ndrg2, Dazap1, Npepps, Mrpl51, Fxr2, Sphkap, Ear6, Entr1, Sdhb, Dhrs13, Eef2,
Cped1, Impa1, Nol4l, Zfp597, H2ac15, Ccdc8, Col12a1, Kifc5b, Ap5s1, Csnk2a2, Adar, Steap3, Psmd7, Hexa, Topaz1, Ube2k, B4gat1, Stard7, Niban2, Pmm2, Psmb3, Nxpe3, Bbs7, Coq4, Alg12,
Rapgef6, Hmgb3, Iqgap1, Atp6v1g2, Ido2, Zfp947, Asxl2, Hook3, Hao2, Septin9, Rab18, Arnt, Lims2, Lamp1, Zfp113, Gemin2, Dnase1l1, Lrrn4cl, Hoxd8, Ccdc38, Sox5, Pgm2l1, Fmn1, Eif2b2, Csk,
Myc, Fhl1, Ccnb2, Aamp, Prex1, Rab11b, Tmem141, Eif4g2, Tent5d, Ube2b, Tm9sf1, Msn, Psmc4, Eif4ebp1, Ghitm, Prdx5, Dpp6, Pakap, 4933427D14Rik, Dgcr6, Coq2, Abi2, Speg, Gm16253, Brd7,
Creb3, Chd3, Rab6a, Zbtb24, Ctdspl2, Rara, Akap7, Gpc4, Igf1r, Tubb2a, Anapc16, Ccdc63, Unc119, Snap29, Idua, Ldah, Slc49a4, Etl4, Tollip, Serpine2, Eid2, Akap13, Snapc2, Eaf2, Nt5dc1,
Cox6a1, Evc2, Arhgef28, Rdh5, Glod4, Kat2b, Dda1, Yipf4, Aebp1, Zfp759, Sumo2, Tek, Mbnl3, Slc30a9, Chordc1, Shank3, Zc3h12b, Plekhg2, Gas7, Eogt, Etnk1, Wipf2, Cks2, Ppp1r12b, Nubp1,
Map1s, Mrps11, Mapk9, Kdm4d, Igf2r, Sbf2, Tex10, Psmd13, Abhd10, Eva1a, Utp15, Gtf2a2, Tshz2, Ifi204, Krtap10-34, Arpc5l, Nme4, Snrpd2, Efna3, Ahcyl2, Txnl1, Iqgap2, Daam2, Tdrd5, Hpse,
Mgst1, Bfar, Dtnb, Arid2, Tulp3, Lzic, Arl6ip6, Exosc10, Eif2ak3, Psmd9, Mindy3, Tdrd3, Gli3, Zpr1, Nfkb1, Rasef, Pofut1, Nme1, Tshz1, Rnaseh1, Gtf3c6, Mmadhc, Tmprss3, Xpo1, Prokr2,
Pik3ip1, Naaa, Get4, Mxd1, Ppme1, Cfap210, Sprn, Dtwd1, Itprid2, Aatf, Lrp8, Cfap299, Syt2, Ost4, Abhd18, Lhpp, Taf1b, Eeig2, Alg5, Cutc, Slc6a4, Mak16, Ppara, Unc45b, Sec22c,
Zfp777, Zfp961, Wasf2, Plekha1, Zc3h6, Prr16, Srp19, Rps6kc1, Setd3, Mrps9, Usp19, Apmap, Gorasp2, Erg28, Pabir1, Commd1, Mthfr, Abhd14b, Ttc27, Cxxc4, Aspscr1, Zfp382, Tmem71, Rps20, Kifbp,
Preb, Nckap1, Col6a1, Asxl3, Prkra, Chp1, Spry4, Nup42, Bdp1, Oacyl, Mcl1, Plcg1, Siah1a, Cnppd1, Spag4, Poc1a, Adgrg1, Lsmem1, Tceal1, Mertk, Taok1, Raly, Sem1, Marchf7, Diaph1,
Wdr18, Mtor, Zfr2, Sos1, Eprs1, Epo, Hmbs, Ikzf3, Adam11, Zw10, Otp, Lamtor2, Scd2, Gata3os, Cd6, Foxp2, Ccdc107, Zfp563, Ascc3, Nr2c2, Ranbp17, Etfb, Noazfp, Atosb, Slc40a1,
Ereg, Arap2, Rps6kb1, Rbak, Cbr3, Drc2, Nktr, Pax5, Odad3, Hinfp, Det1, H2az2, St3gal3, Ezr, Prickle2, Sf3a1, Aspa, Prkce, Nf2, Ampd1, Rbm38, Ints9, Angel2, Nopchap1, Slc15a4,
Atp13a1, Fbxl14, Dbndd2, Dynlrb2, Layn, Rbm43, Plcb4, Podxl2, Fbxo46, Med27, A930004D18Rik, Slbp, Gnl3, Pacs2, Usp49, Ppp3cb, Tnni1, Maff, Sertad3, Lclat1, Trappc14, Mrpl12, Iyd, Ceacam1, Arb2a,
Wdfy1, Trmt9b, Cdadc1, Orm2, Gabra1, Asb15, Txnl4b, Slc37a2, Sh2d6, Smchd1, Cacnb1, Ift140, Hs6st2, Akap1, Ralgps1, Dna2, Rnf11, Xbp1, Vezf1, Zfp948, Mtmr4, Cidea, Tbc1d8b, Commd1b, Rab4b,
Cstf3, Rbm48, Afg3l1, Atp2a2, Cenpw, Mcu, Cdk8, Zmynd19, Arid1a, Asb8, Nnt, Polr3k, Dcn, Itgav, Thoc7, Rbm8a, Arc, Rdh14, Hmgb2, Pigh, Pfas, Fkbp7, Rnf212, Rnf7, Tnfrsf9,
Gm8108, Apc, Grk5, Slc16a13, Grid1, Ncoa4, Stxbp5, Skil, Nr6a1, Rtraf, Gorab, Klc1, Calb1, Cln8, Spp1, Brsk1, Gm5468, Casd1, Trbv31, Rrm2b, Mysm1, Ywhaz, Dock5, Otub1, Raf1,
Kctd15, Gm11146, Bcl2l15, Dzip1, Fgd6, Clca3a2, Eif3j1, Ctnnb1, Glp2r, Tmem65, Mars1, Syne2, Heatr5a, Zfp692, Vars1, Mdh2, Lamc2, Arhgef5, Slc67a2, Cgrrf1, Proc, Zfp341, Zfp69, Tfb2m, Psma4,
Inhca, Nop58, Rpl30, Cdkn2aip, Cenpc1, Bet1, Snupn, Kmt5a, Doc2a, Gnb1l, 4933415A04Rik, Gal3st2c, Tnfaip2, Gatad2a, Fyb1, Bola1, 1700001O22Rik, A530016L24Rik, Oxsm, Exd1, Tmem86b, Rgs2, Klf7, Tmem107, Eri1,
Eif2s2, Fstl1, Adam9, Spata6l, Recql4, Sypl1, Dcdc2a, Tst, Dpysl4, Fam234b, Cacna2d4, Setd1a, Tlx2, Bmpr2, Slc45a4, Dnal4, Stap1, Trak2, Gprasp2, Ric8a, Lta, Ighmbp2, Scarb1, Ddx4, Cklf,
Slain2, Zfp524, Pnpla8, Nfib, Mettl14, Fam53c, Slc26a2, Rnf115, Snph, Il6ra, Sh3gl1, Cdc27, Atpsckmt, Rpl35, Scfd1, Rab22a, Cd47, Atat1, Pum3, Rpp30, Hk2, Kcnk6, Rb1cc1, Tmem271rt, Rsad1,
Sgo1, Exo5, Myl12a, Slc25a26, Hunk, Galr2, Usp2, Srsf1, Lsm14b, Fryl, Vps41, Nudt13, Ppp1r3c, Rad51d, Efr3a, Afmid, Zfp866, Gtse1, Snap25, Mtx1, Smarca5, Pnkd, Ss18, Dmac1, Prdm11,
Phka2, Gm43720, Samhd1, Rfx3, Ablim1, Hnrnpu, Nrg3, Polr2b, Pop5, Hsd17b10, Got1, Kcp, Snf8, Acot8, Tmem47, Pygb, Map1a, Cirsr, Copg2, Lrrc4, Ppp2r3a, Sart1, Axin2, C1d, Usp48,
Rnf114, Plaa, Tcf24, Derl1, Mta3, Tfdp1, Il17d, Lrrc14, Klhl22, Efna1, Lmbr1l, Slc11a1, Pgs1, Rps7, Dcaf8, Tbc1d8, Grin3b, Selenbp1, Prdm16, Atp5f1e, Nr1d1, Rab5b, Brf1, Rfx7, Dele1,
Thoc1, R3hcc1, Rere, Vps26c, 2610021A01Rik, Fam131a, Clca3a1, Dcun1d5, Spidr, Npas2, Samd4, Catsperg1, Agps, Ppil4, Trim6, Spty2d1, Slc30a1, Tmem259, Mpst, Lamtor5, Siral2, Hmces, Nipal2, Ubap2, Mrpl32,
Lrp1, Csrnp2, Sycp2, Dnaja2, Pex3, Nuak2, Pdcd10, Fam13a, Arid4b, Mrps34, Mindy2, Wif1, Alas1, Kdsr, Phactr4, Slc39a7, P2rx4, Ccdc89, Obi1, Ddhd1, Fam217b, Eif4h, Exo1, Prkdc, Actb,
Nmnat3, Carf, Kcmf1, Krt23, Nr2f1, Rab8a, Nuf2, Heyl, Lyzl4, Nicol1, Ppp1r9a, Ptcd3, Evi5, Klhl25, Cdk14, Cracd, Fbxw4, Gtf2h3, Pno1, Prcc, Mc2r, Zfp472, Atf5, Sertad2, Armh4,
Abhd4, Chd6, Ythdf1, Vash2, Il13ra2, Il22ra1, Brip1, Pafah1b2, Rnf8, Med24, Rnf220, Slc71a2, Dhfr, D930020B18Rik, Tbkbp1, Gstm4, Sympk, Rab29, Ccdc186, Poglut1, Parp6, Timm44, Timm22, Fkbp1a, Galnt7,
Wdr31, Dbil5, Psma2, Ulk4, Fkbp6, Cfap36, Ell2, Hdgfl3, Fam133b, Slc9a1, Btbd7, Nbdy, Terf2, Ap3s1, Gm29609, Foxj2, Tnfaip8l1, Ofd1, Rnf2, Ccdc28a, Dnase2a, Lacc1, Mtmr1, Mrpl53, Rfesd,
Tiparp, Cfap20, Otud3, Sass6, Dis3l, Timm23, Gucy2f, Appl1, Prdx6, Slitrk5, Fcho2, Zfp467, Crtc3, Arhgef6, Ddias, Nell2, Uhmk1, Nadk, Samd14, Dnajc30, Myo1b, Rps27l, Ak1, Bbx, Slc43a1,
Arl13a, Pan2, Emc2, Zdhhc7, Sema3d, Col13a1, Ntn4, Sc5d, Rnf182, Cd93, Pds5a, Rbbp6, Epn1, Clstn1, Mdga1, Tcf7l2, Fbll1, Pim2, Slc7a1, Zfp696, Hadhb, Pip5k1a, Spsb3, Bloc1s4, Fdxacb1,
Commd3, Sun2, Ankzf1, Pde7a, Eda, Slc16a1, Pdhb, Msh2, Cnot6, Gm21992, Pde7b, Hspa8, Cpd, Csnk1g2, AI987944, Dido1, Sppl2a, Mink1, Baz1b, Tnfsf12, Psmb1, Jun, Tmco4, Lgals7, Hnrnpk,
Exoc5, Haus3, Mbp, Psmd10, Terf1, Colgalt1, Armcx5, Usp40, Birc6, Baz2b, Nipsnap3b, Gstp1, Gpatch1, Cr1l, Grpel1, Scpep1, Pih1d2, Robo4, Ppat, Pik3cd, Ces1f, Polr1has, Pfn4, Cldn7, Psd3,
Espn, Maea, Clns1a, Sec62, Cops7a, Slc26a7, Itga6, Rps21, Cyp20a1, Tsga10, Taf9, Cycs, Cd200, Ncoa1, Foxa1, Uaca, Lonp2, Dppa4, Fbxo5, Or5m13, Mov10, Vps35, Reps1, Eral1, Ddr1,
Prpsap1, Rsrp1, C1qtnf4, Lzts3, Ralbp1, Ccdc13, Nom1, Pcdh19, Ufsp2, Dnaaf3, Erp44, Mgst2, Uqcc6, Phlpp1, Pik3cb, Agtpbp1, Mrpl14, Atm, Efcab9, Ttc36, Fiz1, Ambra1, Il20rb, Tbc1d25, Tpgs1,
Aars1, Tut7, Mmgt2, Rps6ka3, Daxx, Gpd1, Cfb, Pafah2, Pcdha1, Trappc2, Dcaf15, H2-Q4, AA474408, Rufy4, Fzd4, Galns, Kmt2a, Clip4, Fblim1, Smim1, Thra, Nagk, Yif1a, Dnajc12, Zfp715,
Washc1, Arfip2, Npdc1, Insr, Wbp1l, Tep1, Clip3, Fam76a, Tatdn3, Plxna3, Ilf2, Zfp846, Jmjd6, Gm10778, Abcc1, Taf1a, Dhrs11, Madd, Gpat4, Chst10, Alg11, Sgtb, Kcnb1, Supt4a, Atf3,
Sesn1, 5730522E02Rik, Arhgef2, Aff4, Cpeb1, Fam81a, Tmem135, Zng1, Tmem8b, Ankrd13a, Gm4779, Wasl, Atp1b2, Tnip1, Asphd2, Lingo1, Hoxc6, Cdca7, Wee1, B9d1, Tmem19, Spr, Tti1, Ndufb7, Gbp11,
Fbxo38, Abtb1, Osbpl7, Arhgap6, Nab1, Zfr, Vps39, Mpc2, Paqr9, Gata4, Mapk1ip1l, Mrpl37, Ica1l, Acaa2, Lpin2, Krt80, Pold2, Zfp64, Vps29, Akap9, Dmrta1, Hpn, Csrp2, Prkar1b, Crbn,
Stt3a, Zfyve19, Pdxdc1, St8sia1, Mapk13, Gprc6a, Bag5, Atpaf1, Ppef2, Hsd17b1, Zfand5, Nkapl, Thyn1, Tmem53, Rnft2, Tmem126b, Filip1l, Dchs1, Pelo, Tmem63b, Txlnb, Mgat4a, Mri1, Lactb2, Rbsn,
Snrpb, Syn2, Pbld1, Mfsd1, Sp3, Cnep1r1, Tmem120b, Btg1, Tsc1, Atp6v0d1, Paip1, Vmn2r18, Tent4a, Cabp7, Ppp1r7, Mtnr1a, 2700049A03Rik, Ppil6, Hcn1, Prg4, Clec2e, Rasl11a, Zfp157, Agk, Mb21d2,
Lpp, Ftmt, Psph, Prr5, Asb7, Slc25a22, Snrpg, Snx19, Map2k1, Nthl1, Atg14, Pde4a, Srsf5, Elk4, Mpzl2, Shoc2, Lrrc61, B9d2, Parp10, Slc25a32, Stc2, Nmnat1, Nipsnap1, Dgkq, Arhgef1,
Fyttd1, Ext2, Phyhipl, Prrc2b, Myl4, Cep170b, Tex14, Lamb3, C1s1, Zfp646, Parp11, Tecrl, Lnpk, Ly6g6e, Zbtb8os, Klf16, Soat1, Plxdc1, Rusf1, Thnsl1, Dmpk, Nyap1, Plekha3, Ebna1bp2, Rasgrp2,
Acss2, Mc5r, Setmar, Cacna1c, Ints6, Ttll5, Pou4f1, Rbm33, Uevld, Gtf2a1, Lemd2, Rbm4, Xrn1, Vps35l, Ing2, Zfp280c, Tm2d2, Nexmif, Uspl1, Gmds, Ankib1, Cwf19l2, Phf2, Golgb1, Efcab14,
Dclk1, Septin10, Cep55, Cntnap2, Cecr2, Dek, Msc, Plcg2, Gm10306, Ccdc3, Dus2, Tspan14, Rars2, Tfam, Zcchc7, Cyth3, Stk33, Gli2, Ddx54, Znhit1, Psap, Cop1, Rpia, Trib1, Rabep1,
Zcchc14, Hars2, Nuak1, Sfr1, Klf11, Ptdss2, Gatad2b, Ggh, Lrp2bp, Gsto2, Txndc12, Tspan8, Dipk2a, Cisd3, Plod2, Rpap2, Btbd8, Poli, Mitf, Rbbp7, Nek2, Crat, Zmiz2, Prrg2, Sfxn3,
1810024B03Rik, Ctdp1, Mogs, Fuz, Usp14, Capn1, Mnd1, Mettl27, Ube2j1, C1galt1, Usp16, Ptbp1, Ran, Stx4a, Hnrnpf, Selenof, Hnrnpa3, Emc7, Snapc1, Nup88, Pus7, 6430548M08Rik, Dock9, Klhdc7a, Xrra1,
Rpn2, Fras1, Nap1l1, Copb2, Sgip1, Utp3, Glmn, Gabrb2, Rxrb, Cdkn2c, Elmo3, Gipc2, Cables2, Frem2, Septin2, Dipk2b, Chmp3, Trmt13, Mrpl43, Prr36, P4hb, Zc3h11a, Hnrnph1, Gm20458, Gtpbp4,
Yrdc, Sepsecs, Trpc6, Fanci, Plcd3, Yju2, Bfsp2, Mtpn, Tes, Clec16a, Cyth2, Spin4, Arf3, Eapp, Pianp, Reep3, Antkmt, Stmn4, Sntb1, Traj59, Cog4, Dennd4c, Zfp280d, Tuba3a, Srrd,
Trmo, Serpinb6b, Ca14, Cracr2a, Zfp605, Hdac4, Kctd17, Map3k14, Wwtr1, Gpr137b, Tbx4, Cspp1, Rcsd1, Nkap, Trappc11, Cfap69, Rfx5, Atp2b1, Atxn2l, Spsb1, Ptges2, Fos, Mtf2, Pias2, Pprc1,
Hspg2, Mgme1, Slc19a2, Hmgn3, Rpl11, Hycc2, Mettl21a, Jak1, H3c1, Zfp768, Bap1, Gnb1, Slc9a9, Mettl8, Gp1bb, Phospho2, Dcaf11, Tfap4, Rgp1, Pcdhga11, Hint3, Ppp2r2d, Mrpl22, Naa15, Clcc1,
Lama5, Wnk2, Rheb, Etv1, Zfp91, Gcdh, Zfp667, Ckap2l, Atp1b1, Zdhhc5, Necab3, Ahi1, Ighm, Paip2b, Ap4m1, Mocs3, Skic2, Pfdn1, Calhm6, Ybx2, Rab31, Bag1, Tubb5, Asxl1, Fmr1,
Ehbp1l1, Ercc6l, Ca2, Col10a1, Git2, Taf1c, Cnot1, Akap17b, Vps8, Mfn1, Ube2z, Ero1a, Gnl3l, Dnajc11, 4930404H24Rik, Zc3h18, Derl3, Shisa6, Atl1, Tfeb, Creld2, Nbeal2, Tet3, Ddx50, Klf4,
Itsn1, Mcm3ap, Ldhb, Elovl6, Ctse, Gnb2, Hmgxb4, Lmo7, Ikbkg, Rnf215, Naa35, Hipk3, Pgbd5, Eif4a3, Kcnq5, Dut, Eif5a, Kng2, Gm10717, Nop53, Crygn, Cpsf4l, Mvb12a, Kctd14, Prtn3,
Pi4ka, Klhl15, Qsox1, Rft1, Alox5ap, Sec22a, Rpl28, Pdp1, Vdac2, Alg3, Tspyl3, Sec63, Gm43517, Kif2a, Nubp2, Tssc4, Prkag2, Sema4d, Scara3, Rarb, Dnaaf19, Ehmt2, Pxn, Ing3, Tubgcp6,
Nup35, Esyt3, Sprr1a, Rps27, Midn, Kbtbd6, Stx11, Arsg, Gm3625, Slc38a12, Hfm1, Egln1, Rab3gap1, Yod1, Tspan2, Mettl3, Aldh6a1, Gemin4, Trim44, Isoc1, Armc3, Mrps18a, Abl1, Gtf3c3, Tbc1d1
